Relations of Homo sapiens DNAJC10 in curated interaction databases, through Pathway Commons

DNAJC10 interacts with AAR2 (BioGRID) [PMID 28515276]; AKAP1 (BioGRID) [PMID 34079125]; AKAP9 (IntAct/BioGRID) [PMID 28514442, 33961781]; ANLN (BioGRID) [PMID 31586073]; APEX1 (BioGRID) [PMID 28986522]; APOBEC3B (BioGRID) [PMID 34004371]; ARHGAP24 (BioGRID) [PMID 36168627]; ARIH2 (BioGRID) [PMID 31253590]; ATF1 (BioGRID) [PMID 25192599]; ATG9A (BioGRID) [PMID 34369648]; AURKB (BioGRID) [PMID 31586073]; AXL (IntAct/BioGRID) [PMID 35384245]; BCAP31 (BioGRID) [PMID 33957083]; BLK (IntAct/BioGRID) [PMID 32707033]; BRCA1 (BioGRID) [PMID 26831064]; BRD1 (BioGRID) [PMID 31753913]; BRPF3 (BioGRID) [PMID 31753913]; CALR (BioGRID) [PMID 33957083]; CALR3 (BioGRID) [PMID 34079125]; CALU (BioGRID) [PMID 33957083, 34079125]; CAND1 (IntAct/BioGRID) [PMID 21145461]; CANX (BioGRID) [PMID 33957083]; CAPZB (BioGRID) [PMID 35271311]; CCNF (BioGRID) [PMID 36114006]; CDC25A (BioGRID) [PMID 27432908].
DNAJC10 interacts with CDC25B (BioGRID) [PMID 28675297]; CDC34 (BioGRID) [PMID 29564676]; CDC42 (IntAct/BioGRID) [PMID 26496610, 31871319]; CFTR (IntAct) [PMID 36012204]; CHMP4B (BioGRID) [PMID 31586073]; CIT (BioGRID) [PMID 31586073]; CKAP4 (BioGRID) [PMID 33957083]; CLEC14A (BioGRID) [PMID 23979707]; CLEC16A (BioGRID) [PMID 36538041]; CLPP (BioGRID) [PMID 32628020]; COLGALT1 (BioGRID) [PMID 33957083]; COPS5 (IntAct/BioGRID) [PMID 21145461]; COX4I1 (BioGRID) [PMID 34079125]; CSNK1E (IntAct/BioGRID) [PMID 32707033]; CTSB (BioGRID) [PMID 34709727]; CTSS (BioGRID) [PMID 34709727]; CUL1 (IntAct/BioGRID) [PMID 21145461]; CUL2 (IntAct/BioGRID) [PMID 21145461]; CUL3 (IntAct/BioGRID) [PMID 21145461, 35563538]; CUL4A (IntAct/BioGRID) [PMID 21145461]; CUL4B (IntAct/BioGRID) [PMID 21145461]; CUL5 (IntAct/BioGRID) [PMID 21145461]; DCUN1D1 (IntAct/BioGRID) [PMID 21145461]; DDOST (BioGRID) [PMID 33957083]; DIABLO (BioGRID) [PMID 35941108].
DNAJC10 interacts with DNAJB11 (BioGRID) [PMID 33957083]; DNAJC3 (BioGRID) [PMID 33957083]; DNAJC30 (BioGRID) [PMID 33957083]; DPP4 (BioGRID) [PMID 34709727]; DUSP10 (BioGRID) [PMID 28675297]; ECT2 (BioGRID) [PMID 31586073]; EDEM1 (BioGRID) [PMID 21632540, 32423001]; EDEM3 (BioGRID) [PMID 28366632]; EFEMP1 (BioGRID) [PMID 27777122]; EFTUD2 (BioGRID) [PMID 28515276]; EGFR (IntAct/BioGRID) [PMID 31980649, 35384245]; EMC1 (BioGRID) [PMID 33957083]; EPHA10 (IntAct/BioGRID) [PMID 35384245]; ERAP2 (BioGRID) [PMID 33957083]; ERBB2 (IntAct) [PMID 24189400]; ERO1A (BioGRID) [PMID 33957083]; ERP29 (BioGRID) [PMID 33957083]; ESR1 (BioGRID) [PMID 27483141]; ESRRB (BioGRID) [PMID 24189400]; FAM20C (BioGRID) [PMID 32149426]; FBLN5 (IntAct/BioGRID) [PMID 28514442, 33961781]; FBXO6 (BioGRID) [PMID 32409323]; FLT3 (IntAct/BioGRID) [PMID 35384245]; FOXA1 (BioGRID) [PMID 30572598]; FOXRED2 (IntAct/DIP/BioGRID) [PMID 19706418].
DNAJC10 interacts with FUS (BioGRID) [PMID 25192599]; GABARAP (IntAct) [PMID 20562859]; GABARAPL1 (IntAct) [PMID 20562859]; GABARAPL2 (IntAct) [PMID 20562859]; GAN (BioGRID) [PMID 26460568]; GANAB (BioGRID) [PMID 33957083]; GLDC (BioGRID) [PMID 34244482]; GNB1L (BioGRID) [PMID 33957083]; GRAMD1A (BioGRID) [PMID 33957083]; GRAMD4 (BioGRID) [PMID 34841685]; GRK6 (IntAct/BioGRID) [PMID 32707033]; GRN (IntAct/BioGRID) [PMID 26370502, 28514442, 33961781]; HADHB (BioGRID) [PMID 31536960]; HEXIM1 (BioGRID) [PMID 29845934]; HNRNPA1 (BioGRID) [PMID 25324306]; HSP90B1 (BioGRID) [PMID 33957083]; HSPA4 (BioGRID) [PMID 26344197]; HSPA4L (BioGRID) [PMID 26344197]; HSPA5 (IntAct/BioGRID/HPRD) [PMID 12411443, 18400946, 24189400, 33957083]; HSPB8 (IntAct/BioGRID) [PMID 32707033]; HTRA4 (IntAct/BioGRID) [PMID 31470122]; HYOU1 (BioGRID) [PMID 33957083]; IFI16 (BioGRID) [PMID 25693804]; IGF1R (IntAct/BioGRID) [PMID 35384245]; IKBIP (BioGRID) [PMID 33957083].
DNAJC10 interacts with INS (BioGRID) [PMID 32457219]; INSR (IntAct/BioGRID) [PMID 35384245]; INSRR (IntAct/BioGRID) [PMID 35384245]; ITFG1 (BioGRID) [PMID 25437307]; ITPRID2 (IntAct/BioGRID) [PMID 28514442, 33961781]; KDF1 (BioGRID) [PMID 32239614]; KIF14 (BioGRID) [PMID 31586073]; KIF20A (BioGRID) [PMID 31586073]; KIF23 (BioGRID) [PMID 31586073]; LAMB1 (BioGRID) [PMID 33957083]; LAMB2 (IntAct/BioGRID) [PMID 28514442, 33961781]; LAMC1 (BioGRID) [PMID 33957083]; LATS2 (IntAct/BioGRID) [PMID 32707033]; LDLR (BioGRID) [PMID 33961781]; LMAN1 (BioGRID) [PMID 33957083]; LMNA (BioGRID) [PMID 32344865]; LRP1B (IntAct/BioGRID) [PMID 28514442, 33961781]; LRPAP1 (BioGRID) [PMID 33957083]; LRRC59 (BioGRID) [PMID 34079125]; LTBP3 (IntAct/BioGRID) [PMID 28514442]; LTBP4 (IntAct/BioGRID) [PMID 28514442, 33961781]; MAGEA11 (IntAct/BioGRID/HPRD) [PMID 16189514, 25416956]; MAGT1 (BioGRID) [PMID 33957083]; MAP1LC3A (IntAct) [PMID 20562859]; MAP1LC3B (IntAct) [PMID 20562859].
DNAJC10 interacts with MAP2K7 (IntAct/BioGRID) [PMID 32707033]; MAP3K21 (IntAct/BioGRID) [PMID 32707033]; MAP4K1 (IntAct/BioGRID) [PMID 32707033]; MAPK4 (IntAct/BioGRID) [PMID 32707033]; MARF1 (BioGRID) [PMID 29395067]; MATN3 (IntAct) [PMID 23956175]; MCM2 (BioGRID) [PMID 25963833]; MIA3 (BioGRID) [PMID 33957083]; MTMR3 (IntAct/BioGRID) [PMID 28514442, 33961781]; MTMR4 (IntAct/BioGRID) [PMID 27432908, 28514442, 28675297, 33961781]; MTX1 (BioGRID) [PMID 31536960]; MYC (BioGRID) [PMID 35013218]; MYCN (BioGRID) [PMID 35013218]; N4BP2L2 (IntAct/BioGRID) [PMID 28514442]; NEDD8 (IntAct/BioGRID) [PMID 21145461]; NENF (BioGRID) [PMID 33957083]; NOMO1 (BioGRID) [PMID 33957083]; NOTCH3 (IntAct/BioGRID) [PMID 28514442, 33961781]; NPM1 (BioGRID) [PMID 34079125]; NTRK1 (BioGRID) [PMID 25921289]; NTRK3 (IntAct/BioGRID) [PMID 35384245]; NUCB1 (BioGRID) [PMID 33957083]; NUCB2 (BioGRID) [PMID 33957083]; NUP210 (BioGRID) [PMID 33957083]; OASL (IntAct/BioGRID) [PMID 30833792].
DNAJC10 interacts with OTUD6B (BioGRID) [PMID 36059274]; P2RY6 (IntAct/BioGRID) [PMID 30833792]; P3H1 (BioGRID) [PMID 33957083]; P4HA1 (BioGRID) [PMID 33957083]; P4HB (BioGRID) [PMID 33957083]; PCSK9 (BioGRID) [PMID 23085658]; PDE4DIP (IntAct/BioGRID) [PMID 28514442]; PDIA3 (BioGRID) [PMID 33957083]; PDIA4 (BioGRID) [PMID 33957083, 34079125]; PDIA6 (BioGRID) [PMID 33957083]; PDK4 (IntAct/BioGRID) [PMID 32707033]; PGAM5 (BioGRID) [PMID 31536960]; PHB1 (BioGRID) [PMID 27025967]; PI4KB (IntAct/BioGRID) [PMID 28514442, 33961781]; PIH1D1 (BioGRID) [PMID 28515276]; PLD3 (BioGRID) [PMID 33957083]; PLEKHA4 (BioGRID) [PMID 31091453]; PLOD1 (BioGRID) [PMID 33957083]; PLOD3 (BioGRID) [PMID 33957083]; POLDIP2 (BioGRID) [PMID 33957083]; PPARGC1B (IntAct/BioGRID) [PMID 28514442, 33961781]; PPIB (BioGRID) [PMID 33957083]; PPT1 (BioGRID) [PMID 26217791]; PRCC (IntAct/BioGRID) [PMID 30021884]; PRDX4 (BioGRID) [PMID 33957083].
DNAJC10 interacts with PRKCG (IntAct/BioGRID) [PMID 32707033]; PRKCSH (BioGRID) [PMID 33957083]; PRKN (BioGRID) [PMID 35509820]; PSKH2 (IntAct/BioGRID) [PMID 32707033]; PTEN (BioGRID) [PMID 31685992]; PTPN2 (BioGRID) [PMID 27432908]; PTPRM (BioGRID) [PMID 28675297]; PTPRO (BioGRID) [PMID 28675297]; PTPRU (BioGRID) [PMID 28675297]; RAF1 (IntAct) [PMID 37045861]; RARA (BioGRID) [PMID 34079125]; RB1CC1 (BioGRID) [PMID 34226595]; RCN1 (BioGRID) [PMID 33957083]; RCN2 (BioGRID) [PMID 33957083]; RECQL4 (BioGRID) [PMID 29229926]; RHOA (BioGRID) [PMID 31871319]; RHOD (BioGRID) [PMID 31871319]; RHOF (BioGRID) [PMID 31871319]; RHOV (BioGRID) [PMID 31871319]; RIN3 (IntAct/BioGRID) [PMID 32552912]; RNF113A (BioGRID) [PMID 35819319]; RNF4 (BioGRID) [PMID 29180619]; ROR2 (IntAct/BioGRID) [PMID 35384245]; ROS1 (IntAct/BioGRID) [PMID 35384245]; RPN1 (BioGRID) [PMID 33957083].
DNAJC10 interacts with SEC61B (BioGRID) [PMID 34079125]; SELENOF (BioGRID) [PMID 33957083]; SFTPC (BioGRID) [PMID 18400946]; SIRT6 (BioGRID) [PMID 34244565]; SLC15A3 (IntAct/BioGRID) [PMID 30833792]; SMURF1 (BioGRID) [PMID 34662580]; SMURF2 (BioGRID) [PMID 23973329]; SNAI1 (BioGRID) [PMID 29331416]; SQSTM1 (BioGRID) [PMID 29507222, 31375263]; STIP1 (BioGRID) [PMID 33239621]; STT3B (BioGRID) [PMID 33957083]; SYNE3 (BioGRID) [PMID 34079125]; TCF3 (BioGRID) [PMID 22354994]; TCTN1 (IntAct/BioGRID) [PMID 26638075]; TCTN3 (IntAct/BioGRID) [PMID 26638075]; TGOLN2 (BioGRID) [PMID 35696571]; TMEM106B (BioGRID) [PMID 33545068]; TMTC3 (BioGRID) [PMID 33957083]; TNS2 (BioGRID) [PMID 27432908, 28675297]; TOMM22 (BioGRID) [PMID 31536960]; TOMM40 (BioGRID) [PMID 31536960]; TOMM5 (BioGRID) [PMID 31536960]; TRAPPC13 (IntAct/BioGRID) [PMID 28514442, 33961781]; TRIM33 (BioGRID) [PMID 31753913]; TRIM66 (BioGRID) [PMID 31753913].
DNAJC10 interacts with TRIM67 (BioGRID) [PMID 36215168]; TTC13 (BioGRID) [PMID 33957083]; TXNDC5 (BioGRID) [PMID 33957083]; TXNL1 (BioGRID) [PMID 26344197]; UGGT1 (BioGRID) [PMID 33957083]; UGGT2 (BioGRID) [PMID 33957083]; UNC93B1 (IntAct/BioGRID) [PMID 30833792]; USE1 (IntAct) [PMID 19369418]; USP11 (BioGRID) [PMID 33567341]; USP15 (BioGRID) [PMID 28276505]; VAPA (BioGRID) [PMID 34079125]; VCP (BioGRID) [PMID 18400946]; VDAC2 (BioGRID) [PMID 31536960]; VDAC3 (BioGRID) [PMID 31536960]; WAPL (IntAct/BioGRID) [PMID 28514442, 31010829, 33961781]; WDR76 (BioGRID) [PMID 31353912]; YAP1 (BioGRID) [PMID 25796446]; YBX1 (IntAct) [PMID 25497084]; ZMYM2 (BioGRID) [PMID 32891193]; ZRANB1 (BioGRID) [PMID 35944360].